Organism: Candidozyma auris
Source: Gene Ontology annotations
Aspect: molecular function
Evidence codes: IEA electronic annotation

Genes annotated directly: enables, IEA (8):
CJI97_002558, B9J08_001819, B9J08_001897, B9J08_004782, CJI97_002480, CJI97_003486, CJI97_004670, B9J08_003411

GO term: ubiquitin protein ligase binding
Binding to a ubiquitin protein ligase enzyme, any of the E3 proteins.
Identifier: GO:0031625
Synonyms: ubiquitin ligase binding
Parent terms: is a ubiquitin-like protein ligase binding
